GO term: negative regulation of oocyte development
Species: Gallus gallus
Database: Gene Ontology annotations
Description: Any process that decreases the rate or extent of the process whose specific outcome is the progression of an oocyte over time, from initial commitment of the cell to its specific fate, to the fully functional differentiated cell.
Identifier: GO:0060283
Parent terms: is a negative regulation of cell development; is a regulation of oocyte development; is a negative regulation of reproductive process
Regulates: negatively regulates oocyte development
Aspect: biological process
Evidence codes: IEA electronic annotation

Genes annotated directly (1):
- IGF1 (insulin like growth factor 1): involved in, IEA
